Organism: Homo sapiens
Source: ChEA3, ARCHS4 co-expression library
Content: the 300 genes whose expression follows the factor's most closely across public RNA-seq samples

Co-expressed genes (300):
ABCC10, ARRDC5, ZNF781, PIGPP4, ASCL4, OVCH1, FBXW4, OTUD7B, SNAPC5P1, RGPD1, ALDH7A1P4, FGD6, ZNF37CP, PRDX2P2, ZBTB8B, OR7D2, CA5A, ZNF891, ZNF793, RPL21P122, NPFFR1, CEP78, TCF23, ZNF713, IGLVVII-41-1,
CLPSL2, HCAR1, ZNF850, TSLIG3C, ZNF8, ZNF774, ZNF554, ZBTB8A, ZNF506, SUGT1, FAM221A, KCNJ14, RNFT2, ZNF382, CATSPERG, AP4S1, PCDHA4, APOOP1, ASPA, RPL21P13, SZRD1, SPATA6L, ZNF716, ZNF37BP, ZNF431,
FAM227A, TMEM266, ORC4, RAB1B, PDCD6IPP2, CCDC122, ACBD7, GTF2IRD2, SLC35E3, ZNF556, FOXL2NB, KLRK1, NUCB1, GPR137C, WDR1, TMEM192, ZNF557, HERC2P5, CLCN3P1, HERC2P8, TCEANC2, MCF2L2, XKR9, BCAS4, ZNF665,
RPS6KA5, LRRC49, ZNF568, TMC2, MORN3, IZUMO2, ZNF383, GABPB2, LINC02210, ZNF70, HTN3, XKR4, ZNF829, TNRC6B, CNR2, MPV17L, HERC2P7, OLA1P3, RILPL1, ZNF969P, ISY1-RAB43, MLLT11, ZNF26, PDZD7, NDUFA5,
NREP, PPP5D1P, ZNF674, U2AF2, NMNAT1, KIR3DX1, OTUD6A, FAM32BP, EFCAB6, XPNPEP3, STMN1, TRIM73, CCNB3P1, NUGGC, SDF4, SOX11, TUBA1A, LHFPL5, MINK1, ATP1A4, LYRM7, TTC3, KCTD19, GEMIN6, ZNF785,
SANBR, TIGD1, SRD5A1, INTU, TLCD2, AGO3, ASB3, ATXN7L3, PGBD4, PKD1L2, GANAB, TSPAN10, P4HB, CSTL1, RUFY2, SUZ12P1, PLEKHD1, ZNF445, HUNK, PSPN, NKAP, MOGS, FBXL20, FLII, ZNF566,
ZNF587, CHMP4B, PCDHA9, TRAF7, SPIRE2, GSTA4, RAB35, ZNF605, MGAT4C, SLC9A4, SLC25A16, FAM185BP, GFOD2, UBXN2A, LRRC57, WNK3, EPS15P1, PPP6R1, ZNF486, MMS22L, KCNV1, DRAXIN, UPF1, GK5, ZNF738,
ZNF320, HTN1, CFAP69, RPGRIP1L, SSBP2, CAPNS1, KIAA1328, CCDC90B, MTND4P30, ANXA11, TRAPPC2, ZNF726, ZNF790, PCDHB1, WTIP, TMEM105, ZNF273, TFE3, KCNG4, MRPS17P1, CYP27C1, ZDHHC15, RER1, POTEC, ZNF385C,
MARCHF6, KIF6, NELFB, WDR17, GNB2, CTDNEP1, SEC61A1, ZNF99, RGPD5, CCDC169, PTGR2, IRAK1BP1, PDE4C, ZNF264, PCDH11Y, MYLK3, PRKCSH, OPRD1, FZD3, POU5F2, NACC1, DPYSL2, ZNF519, MGAT4B, GLIPR1L2,
TERB1, HTRA4, INPPL1, RPAIN, KCNJ5, GRINA, SLC36A2, UGGT2, CNKSR3, TPD52L2, ZDHHC5, FGF13, MAGI2, MDM4, THAP6, EPPIN, IRGQ, ZKSCAN3, EIF4H, SDHAF4, CAPN1, ARF3, RAB5C, TMED9, HDGF,
IPO5P1, MOGAT3, ZNF37A, TRMT9B, TRIM72, RUFY3, PIAS2, C5AR2, ZFP14, SCART1, PBX2, MSN, CHRNA7, TOGARAM2, CROCCP3, PCDHGA6, COX18, EYS, RPAP2, TKT, PRPF19, ZBTB25, ZSCAN30, IFT81, OPHN1,
BSG, NOP9, BCL2L15, EHBP1L1, TLN1, GNAI2, APH1A, TMEM67, MYO15A, TMEM259, ZNF677, ZC2HC1A, CAPZB, TUT4, NXNL2, SRSF12, LAMP1, METTL2B, ADGRD2, ZNF419, ZNF529, ABCA9, BNIP3P28, ABCC9, GJC1

Transcription factor: ZFP30 (ZFP30 zinc finger protein)
